Organism: Schizosaccharomyces pombe
Source: PomBase single-locus phenotype annotations (part 2 of 7)

Genes whose perturbation gives this phenotype, continued:
- SPOM_SPAC13G7.09C: SPAC13G7.09cdelta (deletion, microscopy) PMID:23697806
- SPOM_SPAC630.06C: sni445delta (deletion, microscopy) PMID:23697806
- ecm31: ecm31delta (deletion, microscopy) PMID:23697806
- mug123: mug123delta (deletion, microscopy) PMID:23697806
- ptc1: ptc1delta (deletion, microscopy) PMID:23697806
- SPOM_SPAC9G1.08C: phi1delta (deletion, microscopy) PMID:23697806
- SPOM_SPAC1039.07C (alanine-glyoxylate transaminase): SPAC1039.07cdelta (deletion, microscopy) PMID:23697806
- inv1: inv1delta (deletion, microscopy) PMID:23697806
- SPOM_SPBC28E12.02: SPBC28E12.02delta (deletion, microscopy) PMID:23697806
- SPOM_SPAC1071.09C: djc9delta (deletion, microscopy) PMID:23697806
- dao1: dao1delta (deletion, microscopy) PMID:23697806
- she9: she9delta (deletion, microscopy) PMID:23697806
- nbs1: nbs1delta (deletion, microscopy) PMID:23697806
- atg1803: atg1803delta (deletion, microscopy) PMID:23697806
- SPOM_SPBC1348.08C: SPBC1348.08cdelta (deletion, microscopy) PMID:23697806
- sxa2: sxa2delta (deletion, microscopy) PMID:23697806
- yhm2 (tricarboxylic acid transporter): yhm2delta (deletion, microscopy) PMID:23697806
- ubp2: ubp2delta (deletion, microscopy) PMID:23697806
- SPOM_SPBC4.02C: SPBC4.02cdelta (deletion, microscopy) PMID:23697806
- gcn1: gcn1delta (deletion, microscopy) PMID:23697806; gcn1delta (deletion, cell growth assay) PMID:28771613
- gdt2: gdt2delta (deletion, microscopy) PMID:23697806
- jnm1: jnm1delta (deletion, microscopy) PMID:23697806; jnm1delta (deletion, microscopy) PMID:25736293
- dus4: dus4delta (deletion, microscopy) PMID:23697806
- SPOM_SPBC25B2.03: SPBC25B2.03delta (deletion, microscopy) PMID:23697806
- osh42: osh42delta (deletion, microscopy) PMID:23697806
- snu23 (U4/U6-U5 snRNP complex subunit Snu23): snu23delta (deletion, microscopy) PMID:23697806
- rpl3703: rpl3703delta (deletion, microscopy) PMID:23697806
- nat10: nat10delta (deletion, microscopy) PMID:23697806
- sdh6: sdh6delta (deletion, microscopy) PMID:23697806
- SPOM_SPAC4G9.19: SPAC4G9.19delta (deletion, microscopy) PMID:23697806
- spo4: spo4delta (deletion, microscopy) PMID:23697806
- SPOM_SPAC977.14C: SPAC977.14cdelta (deletion, microscopy) PMID:23697806
- knh4: knh4delta (deletion, microscopy) PMID:23697806
- glm1: glm1delta (deletion, microscopy) PMID:23697806
- rcn1: rcn1delta (deletion, microscopy) PMID:23697806
- eos1: eos1delta (deletion, microscopy) PMID:23697806
- pos1: pos1delta (deletion, microscopy) PMID:23697806; pos1delta (deletion, microscopy) PMID:25428987
- ctu2: ctu2delta (deletion, microscopy) PMID:23697806
- gih35: gih35delta (deletion, microscopy) PMID:23697806
- SPOM_SPBC15C4.06C: rnf181delta (deletion, microscopy) PMID:23697806
- SPOM_SPAC14C4.07: SPAC14C4.07delta (deletion, microscopy) PMID:23697806
- mac1: mac1delta (deletion, microscopy) PMID:23697806; mac1delta (deletion, microscopy) PMID:12206652
- ptc3: ptc3delta (deletion, microscopy) PMID:23697806
- mug33 (protein mug33): mug33delta (deletion, microscopy) PMID:23697806; mug33delta (deletion, microscopy) PMID:21652630
- SPOM_SPBC36.01C: SPBC36.01cdelta (deletion, microscopy) PMID:23697806
- atp25: atp25delta (deletion, microscopy) PMID:23697806
- qcr9 (ubiquinol--cytochrome-c reductase subunit 9): qcr9delta (deletion, microscopy) PMID:23697806
- lsk1: lsk1delta (deletion, microscopy) PMID:23697806; lsk1delta (deletion, cell growth assay) PMID:15537703
- res1: res1-1-192 (partial_amino_acid_deletion, Overexpression, microscopy) PMID:7739540; res1-E56K (amino_acid_mutation, Not assayed or wild type, microscopy) PMID:7916653
- SPOM_SPBP4H10.17C: SPBP4H10.17cdelta (deletion, microscopy) PMID:23697806
- aah1: aah1delta (deletion, microscopy) PMID:23697806
- pck2: pck2delta (deletion, microscopy) PMID:23697806
- cbp3: cbp3delta (deletion, microscopy) PMID:23697806
- adg1: adg1delta (deletion, microscopy) PMID:23697806
- oxr1: oxr1delta (deletion, microscopy) PMID:23697806
- pmt1: pmt1delta (deletion, microscopy) PMID:23697806
- SPOM_SPAC11D3.02C: SPAC11D3.02cdelta (deletion, microscopy) PMID:23697806
- ebp1: ebp1delta (deletion, microscopy) PMID:23697806
- exo70: exo70delta (deletion, microscopy) PMID:23697806; exo70delta (deletion, microscopy) PMID:21652630
- erm2: erm2delta (deletion, microscopy) PMID:23697806
- SPOM_SPCC61.05: SPCC61.05delta (deletion, microscopy) PMID:23697806
- cps3: cps3delta (deletion, microscopy) PMID:23697806; cps3delta (deletion, microscopy) PMID:15797925
- met16: met16delta (deletion, microscopy) PMID:23697806
- bcd1: bcd1delta (deletion, microscopy) PMID:23697806
- mrf1: mrf1delta (deletion, microscopy) PMID:23697806
- ups2: ups2delta (deletion, microscopy) PMID:23697806
- mug151: mug151delta (deletion, microscopy) PMID:23697806
- rps2602: rps2602delta (deletion, microscopy) PMID:23697806
- msh6: msh6delta (deletion, microscopy) PMID:23697806
- yfh7: yfh7delta (deletion, microscopy) PMID:23697806
- dhc1: dhc1delta (deletion, microscopy) PMID:23697806
- myo51: myo51delta (deletion, microscopy) PMID:23697806
- osh2: osh2delta (deletion, microscopy) PMID:23697806; osh2delta (deletion, microscopy) PMID:15797925
- rps101: rps101delta (deletion, microscopy) PMID:23697806
- ubx4: ubx4delta (deletion, microscopy) PMID:23697806
- put4: put4delta (deletion, microscopy) PMID:23697806
- dop1: dop1delta (deletion, microscopy) PMID:23697806
- ubp3: ubp3delta (deletion, microscopy) PMID:23697806
- san1: san1delta (deletion, microscopy) PMID:23697806
- ppr2: ppr2delta (deletion, microscopy) PMID:23697806
- dpe1: dpe1delta (deletion, microscopy) PMID:23697806
- nab2: nab2delta (deletion, microscopy) PMID:23697806
- tim8: tim8delta (deletion, microscopy) PMID:23697806
- emc4: emc4delta (deletion, microscopy) PMID:23697806
- SPOM_SPBC28F2.05C: SPBC28F2.05cdelta (deletion, microscopy) PMID:23697806
- pbi2: pbi2delta (deletion, microscopy) PMID:23697806
- cdc12: cdc12-6D (amino_acid_mutation, Not assayed or wild type, microscopy) PMID:29343550
- bio2: bio2delta (deletion, microscopy) PMID:23697806
- SPOM_SPBC18E5.10: SPBC18E5.10delta (deletion, microscopy) PMID:23697806
- spc34: spc34delta (deletion, microscopy) PMID:23697806
- rpl1901: rpl1901delta (deletion, microscopy) PMID:23697806
- ssd2: ssd2delta (deletion, microscopy) PMID:23697806
- pmr1: pmr1+ (wild_type, Overexpression, microscopy) PMID:15470240
- mdv1: mdv1delta (deletion, microscopy) PMID:23697806
- SPOM_SPAC26H5.07C: SPAC26H5.07cdelta (deletion, microscopy) PMID:23697806
- nrk1: nrk1delta (deletion, microscopy) PMID:23697806
- sec74: sec74delta (deletion, microscopy) PMID:23697806
- pub2: pub2delta (deletion, microscopy) PMID:23697806
- rnf13: rnf13delta (deletion, microscopy) PMID:23697806
- SPOM_SPBPB21E7.05: SPBPB21E7.05delta (deletion, microscopy) PMID:23697806
- zip3: zip3delta (deletion, microscopy) PMID:23697806
- oca2: oca2delta (deletion, microscopy) PMID:23697806
- dnf2: dnf2delta (deletion, microscopy) PMID:23697806
- sul1: sul1delta (deletion, microscopy) PMID:23697806
- plb1: plb1delta (deletion, microscopy) PMID:23697806
- mrs3: mrs3delta (deletion, microscopy) PMID:23697806
- gly1 (threonine aldolase Gly1): gly1delta (deletion, microscopy) PMID:23697806
- cip1: cip1delta (deletion, microscopy) PMID:23697806
- rpl501: rpl501delta (deletion, microscopy) PMID:23697806
- mug27 (protein kinase Mug27/Slk1): mug27delta (deletion, microscopy) PMID:23697806
- str3: str3delta (deletion, microscopy) PMID:23697806
- rhp1602: rhp1602delta (deletion, microscopy) PMID:23697806
- SPOM_SPBC2A9.03: SPBC2A9.03delta (deletion, microscopy) PMID:23697806
- cir2 (electron transfer flavoprotein-ubiquinone oxidoreductase): cir2delta (deletion, microscopy) PMID:23697806
- dsd1: dsd1delta (deletion, microscopy) PMID:23697806
- hem25: hem25delta (deletion, microscopy) PMID:23697806
- rad2 (FEN-1 endonuclease Rad2): rad2delta (deletion, microscopy) PMID:23697806
- exo5: exo5delta (deletion, microscopy) PMID:23697806
- obr1: obr1delta (deletion, microscopy) PMID:23697806
- pof14: pof14delta (deletion, microscopy) PMID:23697806
- cyt1: cyt1delta (deletion, microscopy) PMID:23697806
- mug150: mug150delta (deletion, microscopy) PMID:23697806
- sec20: sec20delta (deletion, microscopy) PMID:23697806
- apm3 (AP-3 adaptor complex subunit Apm3): apm3delta (deletion, microscopy) PMID:23697806
- mlg1: mlg1delta (deletion, microscopy) PMID:23697806
- dsc4: dsc4delta (deletion, microscopy) PMID:23697806
- ctl1: ctl1delta (deletion, microscopy) PMID:23697806
- meu17: meu17delta (deletion, microscopy) PMID:23697806; meu17delta (deletion, microscopy) PMID:15797925
- SPOM_SPCC162.03: SPCC162.03delta (deletion, microscopy) PMID:23697806
- SPOM_SPCP31B10.02: SPCP31B10.02delta (deletion, microscopy) PMID:23697806
- pgl1: pgl1delta (deletion, microscopy) PMID:23697806
- dic1: dic1delta (deletion, microscopy) PMID:23697806
- vgl1: vgl1delta (deletion, microscopy) PMID:23697806; vgl1delta (deletion, microscopy) PMID:20547592
- mtq1: mtq1delta (deletion, microscopy) PMID:23697806
- str1: str1delta (deletion, microscopy) PMID:23697806
- SPOM_SPBC215.06C: SPBC215.06cdelta (deletion, microscopy) PMID:23697806
- atd3 (betaine-aldehyde dehydrogenase Atd3): atd3delta (deletion, microscopy) PMID:23697806
- sfp47: sfp47delta (deletion, microscopy) PMID:23697806
- tor2: tor2-51 (unknown, Not assayed or wild type, microscopy) PMID:17046992
- sec65: sec65delta (deletion, microscopy) PMID:23697806
- csi1: csi1delta (deletion, microscopy) PMID:23697806
- mba1: mba1delta (deletion, microscopy) PMID:23697806
- cti1: cti1delta (deletion, microscopy) PMID:23697806
- coq6: coq6delta (deletion, microscopy) PMID:23697806
- msh2: msh2delta (deletion, microscopy) PMID:23697806
- SPOM_SPBC577.03C: nat9delta (deletion, microscopy) PMID:23697806
- tcb1: tcb1delta (deletion, microscopy) PMID:23697806
- rpl1603: rpl1603delta (deletion, microscopy) PMID:23697806
- SPOM_SPBC713.07C: SPBC713.07cdelta (deletion, microscopy) PMID:23697806
- nur1: nur1delta (deletion, microscopy) PMID:23697806
- SPOM_SPAC1F12.10C: SPAC1F12.10cdelta (deletion, microscopy) PMID:23697806
- SPOM_SPBPB7E8.02: SPBPB7E8.02delta (deletion, microscopy) PMID:23697806
- mug115: mug115delta (deletion, microscopy) PMID:23697806
- rad25: rad25delta (deletion, microscopy) PMID:23697806
- nup131: nup131delta (deletion, microscopy) PMID:23697806
- grx5: grx5delta (deletion, microscopy) PMID:23697806
- mrt4: mrt4delta (deletion, microscopy) PMID:23697806
- mfm1: mfm1delta (deletion, microscopy) PMID:23697806
- asr1: asr1delta (deletion, microscopy) PMID:23697806
- SPOM_SPBC8D2.16C: SPBC8D2.16cdelta (deletion, microscopy) PMID:23697806
- gyp7: gyp7delta (deletion, microscopy) PMID:23697806
- mug58: mug58delta (deletion, microscopy) PMID:23697806
- srk1: srk1delta (deletion, microscopy) PMID:23697806; srk1delta (deletion, microscopy) PMID:26575035
- SPOM_SPAC186.06: SPAC186.06delta (deletion, microscopy) PMID:23697806
- mkt1: mkt1delta (deletion, microscopy) PMID:23697806
- rdl2 (thiosulfate sulfurtransferase Rdl2): rdl2delta (deletion, microscopy) PMID:23697806
- omh3: omh3delta (deletion, microscopy) PMID:23697806; omh3delta (deletion, microscopy) PMID:19054127
- nif1: nif1delta (deletion, microscopy) PMID:23697806
- ssd1: ssd1delta (deletion, microscopy) PMID:23697806
- cmt2: cmt2delta (deletion, microscopy) PMID:23697806
- mug70: mug70delta (deletion, microscopy) PMID:23697806; mug70delta (deletion, microscopy) PMID:15797925
- hac1: hac1delta (deletion, microscopy) PMID:23697806
- ppk16: ppk16delta (deletion, microscopy) PMID:23697806
- any2: any2delta (deletion, microscopy) PMID:23697806
- pcy1 (cholinephosphate cytidylyltransferase): pcy1delta (deletion, microscopy) PMID:23697806
- tgd1: gal102delta (deletion, microscopy) PMID:23697806
- cao2: cao2delta (deletion, microscopy) PMID:23697806
- SPOM_SPBC32F12.07C: SPBC32F12.07cdelta (deletion, microscopy) PMID:23697806
- SPOM_SPAC513.07: SPAC513.07delta (deletion, microscopy) PMID:23697806
- SPOM_SPAC6B12.04C: SPAC6B12.04cdelta (deletion, microscopy) PMID:23697806
- SPOM_SPAC977.03: SPAC977.03delta (deletion, microscopy) PMID:23697806
- rpl901: rpl901delta (deletion, microscopy) PMID:23697806
- SPOM_SPAC607.06C: SPAC607.06cdelta (deletion, microscopy) PMID:23697806
- rpl1902: rpl1902delta (deletion, microscopy) PMID:23697806
- ppi1: ppi1delta (deletion, microscopy) PMID:23697806
- mti2: mti2delta (deletion, microscopy) PMID:23697806
- lsc2: lsc2delta (deletion, microscopy) PMID:23697806
- mpf2: mpf2delta (deletion, microscopy) PMID:23697806
- ptn1: ptn1delta (deletion, microscopy) PMID:23697806
- pex32: pex32delta (deletion, microscopy) PMID:23697806
- taz1: taz1delta (deletion, microscopy) PMID:23697806
- vcx1: vcx1delta (deletion, microscopy) PMID:23697806
- aga1 (glutamate N-acetyltransferase): aga1delta (deletion, microscopy) PMID:23697806
- SPOM_SPBC800.11 (inosine-uridine-preferring nucleoside hydrolase): SPBC800.11delta (deletion, microscopy) PMID:23697806
- mug14: mug14delta (deletion, microscopy) PMID:23697806
- emp24: emp24delta (deletion, microscopy) PMID:23697806
- msa1: msa1delta (deletion, microscopy) PMID:23697806; msa1delta (deletion, microscopy) PMID:15166138
- isp4: isp4delta (deletion, microscopy) PMID:23697806
- cdc25: cdc25-9A (amino_acid_mutation, Not assayed or wild type, microscopy) PMID:26575035
- atp12: atp12delta (deletion, microscopy) PMID:23697806
- rpl4102: rpl4102delta (deletion, microscopy) PMID:23697806
- rsn1: rsn1delta (deletion, microscopy) PMID:23697806
- rpl4302: rpl4302delta (deletion, microscopy) PMID:23697806
- trk2: trk2delta (deletion, microscopy) PMID:23697806
- rpl1801: rpl1801delta (deletion, microscopy) PMID:23697806
- ubi2: ubi2delta (deletion, microscopy) PMID:23697806
- gid8: gid8delta (deletion, microscopy) PMID:23697806
- mtl3: mtl3delta (deletion, microscopy) PMID:23697806
- spn6: spn6delta (deletion, microscopy) PMID:23697806
- slt1: slt1delta (deletion, microscopy) PMID:23697806; slt1delta (deletion, microscopy) PMID:15797925
- sut1: sut1delta (deletion, microscopy) PMID:23697806
- bsu1 (vitatmin B6 import carrier Bsu1): bsu1delta (deletion, microscopy) PMID:23697806
- ftm2: ftm2delta (deletion, microscopy) PMID:23697806
- pgm2: pgm2delta (deletion, microscopy) PMID:23697806
- plb4: plb4delta (deletion, microscopy) PMID:23697806
- SPOM_SPBC21C3.15C: SPBC21C3.15cdelta (deletion, microscopy) PMID:23697806
- knh2: knh2delta (deletion, microscopy) PMID:23697806
- gef3: gef3delta (deletion, microscopy) PMID:23697806
- iah1: iah1delta (deletion, microscopy) PMID:23697806
- grp1: grp1delta (deletion, microscopy) PMID:23697806
- yta4: yta4delta (deletion, microscopy) PMID:23697806
- maa1: maa1delta (deletion, microscopy) PMID:23697806
- SPOM_SPAC1834.10C: SPAC1834.10cdelta (deletion, microscopy) PMID:23697806
- dgc1: dgc1delta (deletion, microscopy) PMID:23697806
- cdk11: cdk11delta (deletion, microscopy) PMID:23697806
- mil1: mil1delta (deletion, microscopy) PMID:23697806
- SPOM_SPBC1685.04: SPBC1685.04delta (deletion, microscopy) PMID:23697806
- atg5: atg5delta (deletion, microscopy) PMID:23697806
- mic19: mic19delta (deletion, microscopy) PMID:23697806
- pho841: pho841delta (deletion, microscopy) PMID:23697806
- SPOM_SPAC8E11.05C: laa2delta (deletion, microscopy) PMID:23697806
- amo1 (nuclear rim protein Amo1): amo1delta (deletion, microscopy) PMID:23697806
- SPOM_SPCC757.13: SPCC757.13delta (deletion, microscopy) PMID:23697806
- SPOM_SPBC1778.03C (NADH pyrophosphatase): SPBC1778.03cdelta (deletion, microscopy) PMID:23697806
- SPOM_SPAC2F3.16: SPAC2F3.16delta (deletion, microscopy) PMID:23697806
- mam3: mam3delta (deletion, microscopy) PMID:23697806
- laf1: laf1delta (deletion, microscopy) PMID:23697806
- SPOM_SPCC18.10: SPCC18.10delta (deletion, microscopy) PMID:23697806
- ubp8: ubp8delta (deletion, microscopy) PMID:23697806; ubp8delta (deletion, microscopy) PMID:25015293
- por1: por1delta (deletion, microscopy) PMID:23697806
- snp27: snp27delta (deletion, microscopy) PMID:23697806
- cld1: SPAC6G10.03cdelta (deletion, microscopy) PMID:23697806
- aps3: aps3delta (deletion, microscopy) PMID:23697806
- fyv4 (mitochondrial 37S ribosomal protein mS41): fyv4delta (deletion, microscopy) PMID:23697806
- cyp1: cyp1delta (deletion, microscopy) PMID:23697806
- car1 (arginase Car1): car1delta (deletion, microscopy) PMID:23697806
- ppk27: ppk27delta (deletion, microscopy) PMID:23697806
- paf1: paf1delta (deletion, microscopy) PMID:23697806
- cig2: cig2delta (deletion, microscopy) PMID:23697806
- pth2: pth2delta (deletion, microscopy) PMID:23697806
- hri1: hri1delta (deletion, microscopy) PMID:23697806
- trk1: trk1delta (deletion, microscopy) PMID:23697806
- hit1: hit1delta (deletion, microscopy) PMID:23697806
- ght6: ght6delta (deletion, microscopy) PMID:23697806
- ppk25: ppk25delta (deletion, microscopy) PMID:23697806
- ski3: ski3delta (deletion, microscopy) PMID:23697806
- SPOM_SPAC20G8.02 (DDHD family phospholipase): SPAC20G8.02delta (deletion, microscopy) PMID:23697806
- lsb1: lsb1delta (deletion, microscopy) PMID:23697806
- ntu1: ntu1delta (deletion, microscopy) PMID:23697806
- pap1: pap1delta (deletion, microscopy) PMID:23697806
- SPOM_SPAC1F12.06C: SPAC1F12.06cdelta (deletion, microscopy) PMID:23697806
- gst3: gst3delta (deletion, microscopy) PMID:23697806
- mgl1: mgl1delta (deletion, microscopy) PMID:23697806
- hhf2: hhf2delta (deletion, microscopy) PMID:23697806
- aim18 (chalcone related protein): aim18delta (deletion, microscopy) PMID:23697806
- atp18 (F0-ATPase subunit J): atp18delta (deletion, microscopy) PMID:23697806
- SPOM_SPBC557.02C: SPBC557.02cdelta (deletion, microscopy) PMID:23697806
- abp2: abp2delta (deletion, microscopy) PMID:23697806
- SPOM_SPCC330.19C: SPCC330.19cdelta (deletion, microscopy) PMID:23697806
- gpp74: gpp74delta (deletion, microscopy) PMID:32918581
- ecm14: ecm14delta (deletion, microscopy) PMID:23697806
- SPOM_SPAC212.08C: SPAC212.08cdelta (deletion, microscopy) PMID:23697806
- asc1: asc1delta (deletion, microscopy) PMID:23697806
- oga1: oga1delta (deletion, microscopy) PMID:23697806
- SPOM_SPAC25B8.10: SPAC25B8.10delta (deletion, microscopy) PMID:23697806
- SPOM_SPCC16A11.15C: SPCC16A11.15cdelta (deletion, microscopy) PMID:23697806
- dak2: dak2delta (deletion, microscopy) PMID:23697806
- utr4: utr4delta (deletion, microscopy) PMID:23697806
- SPOM_SPCC1259.08 (uncharacterized protein): SPCC1259.08delta (deletion, microscopy) PMID:23697806
- rga3: rga3delta (deletion, microscopy) PMID:23697806; rga3delta (deletion, microscopy) PMID:30279276; rga3delta (deletion, microscopy) PMID:11737264
- mgr3: mgr3delta (deletion, microscopy) PMID:23697806
- gcn20: gcn20delta (deletion, microscopy) PMID:23697806
- SPOM_SPBCPT2R1.03: SPBCPT2R1.03delta (deletion, microscopy) PMID:23697806
- hrd1: hrd1delta (deletion, microscopy) PMID:23697806
- cbp1: cbp1delta (deletion, microscopy) PMID:23697806
- mcs6: mcs6-13 (amino_acid_mutation, Not assayed or wild type, microscopy) PMID:10226032
- hul5: hul5delta (deletion, microscopy) PMID:23697806
- dbp3: dbp3delta (deletion, microscopy) PMID:23697806
- pho843: pho843delta (deletion, microscopy) PMID:23697806
- SPOM_SPAC1327.01C: SPAC1327.01cdelta (deletion, microscopy) PMID:23697806
- oca3: oca3delta (deletion, microscopy) PMID:23697806
- SPOM_SPAC186.02C: SPAC186.02cdelta (deletion, microscopy) PMID:23697806
- SPOM_SPBPB10D8.06C: ssu3delta (deletion, microscopy) PMID:23697806
- htr12: htr12delta (deletion, microscopy) PMID:23697806
- SPOM_SPAC144.17C: SPAC144.17cdelta (deletion, microscopy) PMID:23697806
- pab2: pab2delta (deletion, microscopy) PMID:23697806
- SPOM_SPAC3F10.12C: SPAC3F10.12cdelta (deletion, microscopy) PMID:23697806
- sdc1: sdc1delta (deletion, microscopy) PMID:23697806
- mug110: mug110delta (deletion, microscopy) PMID:23697806
- opa3: opa3delta (deletion, microscopy) PMID:23697806
- SPOM_SPAC212.03: SPAC212.03delta (deletion, microscopy) PMID:23697806
- rps27: rps27delta (deletion, microscopy) PMID:23697806
- mtf2: mtf2delta (deletion, microscopy) PMID:23697806
- mug113: mug113delta (deletion, microscopy) PMID:23697806
- dus2 (tRNA dihydrouridine synthase Dus2): dus2delta (deletion, microscopy) PMID:23697806
- ypt71: ypt71delta (deletion, microscopy) PMID:23697806
- dus1: dus1delta (deletion, microscopy) PMID:23697806
- plb3: plb3delta (deletion, microscopy) PMID:23697806
- ser3: ser3delta (deletion, microscopy) PMID:23697806
- spc19: spc19delta (deletion, microscopy) PMID:23697806
- emc3: emc3delta (deletion, microscopy) PMID:23697806
- itt1: itt1delta (deletion, microscopy) PMID:23697806
- dph7: dph7delta (deletion, microscopy) PMID:23697806
- mug168: mug168delta (deletion, microscopy) PMID:23697806
- sry1: sry1delta (deletion, microscopy) PMID:23697806
- gsf2 (protein Gsf2): gsf2delta (deletion, microscopy) PMID:23697806
- SPOM_SPBC18H10.18C: SPBC18H10.18cdelta (deletion, microscopy) PMID:23697806
- rex3: rex3delta (deletion, microscopy) PMID:23697806
- ptl3: ptl3delta (deletion, microscopy) PMID:23697806
- rmr1 (meiotic recombination protein): rmr1delta (deletion, microscopy) PMID:23697806
- pdi2: pdi2delta (deletion, microscopy) PMID:23697806
- avl9: avl9delta (deletion, microscopy) PMID:23697806
- SPOM_SPBC428.15: SPBC428.15delta (deletion, microscopy) PMID:23697806
- gyp51: gyp51delta (deletion, microscopy) PMID:23697806
- SPOM_SPAC6B12.14C: SPAC6B12.14cdelta (deletion, microscopy) PMID:23697806
- ski2: ski2delta (deletion, microscopy) PMID:23697806
- pfl4: pfl4delta (deletion, microscopy) PMID:23697806
- plt1: plt1delta (deletion, microscopy) PMID:23697806; plt1delta (deletion, microscopy) PMID:15797925
- zhf1: zhf1delta (deletion, microscopy) PMID:23697806
- clr2: clr2delta (deletion, microscopy) PMID:23697806
- wis4: wis4delta (deletion, microscopy) PMID:23697806; wis4deltaN1-958,K1066R (amino_acid_deletion_and_mutation, Overexpression, microscopy) PMID:9321395; wis4+ (wild_type, Overexpression, microscopy) PMID:9321395
- lkh1: lkh1delta (deletion, microscopy) PMID:23697806
- fft1: fft1delta (deletion, microscopy) PMID:23697806
- SPOM_SPCC1235.01: SPCC1235.01delta (deletion, microscopy) PMID:23697806
- SPOM_SPCC132.03: SPCC132.03delta (deletion, microscopy) PMID:23697806
- pth4: pth4delta (deletion, microscopy) PMID:23697806
- nxt3: nxt3delta (deletion, microscopy) PMID:23697806
- SPOM_SPAC8E11.06: SPAC8E11.06delta (deletion, microscopy) PMID:23697806
- cpn1 (caprin): cpn1delta (deletion, microscopy) PMID:23697806
- pep7: pep7delta (deletion, microscopy) PMID:23697806
- iqw1: iqw1delta (deletion, microscopy) PMID:23697806
- tom70: tom70delta (deletion, microscopy) PMID:23697806
- apq12: apq12delta (deletion, microscopy) PMID:23697806
- ppr7: ppr7delta (deletion, microscopy) PMID:23697806
- ura5: ura5delta (deletion, microscopy) PMID:23697806
- oxs1: oxs1delta (deletion, microscopy) PMID:23697806
- meu23 (protein meu23): meu23delta (deletion, microscopy) PMID:23697806
- atb2 (tubulin alpha 2): atb2delta (deletion, microscopy) PMID:23697806
- sds23: sds23delta (deletion, microscopy) PMID:23697806
- coq10 (ubiquinone-binding protein Coq10): coq10delta (deletion, microscopy) PMID:23697806
- stg1: stg1delta (deletion, microscopy) PMID:23697806; stg1delta (deletion, microscopy) PMID:16256112
- vps25 (ESCRT-II subunit protein VPS25): vps25delta (deletion, microscopy) PMID:23697806
- ste7: sms1delta (deletion, microscopy) PMID:23697806
- ppk31: ppk31delta (deletion, microscopy) PMID:23697806
- oxa102: oxa102delta (deletion, microscopy) PMID:23697806
- gga21: gga21delta (deletion, microscopy) PMID:23697806
- ccc2: ccc2delta (deletion, microscopy) PMID:23697806
- SPOM_SPAC1B3.15C: SPAC1B3.15cdelta (deletion, microscopy) PMID:23697806
- crb2: crb2delta (deletion, microscopy) PMID:23697806
- edc3: edc3delta (deletion, microscopy) PMID:23697806
- pof4: pof4delta (deletion, microscopy) PMID:23697806
- byr1: byr1-K93M (amino_acid_mutation, Not assayed or wild type, microscopy) PMID:2300054; byr1delta (deletion, microscopy) PMID:23697806; byr1-E229K (amino_acid_mutation, Not assayed or wild type, cell growth assay) PMID:2300054
- SPOM_SPAC3H8.08C: SPAC3H8.08cdelta (deletion, microscopy) PMID:23697806
- rps901: rps901delta (deletion, microscopy) PMID:23697806
- cyp3: cyp3delta (deletion, microscopy) PMID:23697806
- not2: not2delta (deletion, microscopy) PMID:23697806
- nup40: nup40delta (deletion, microscopy) PMID:23697806
- SPOM_SPBPB10D8.07C: ssu4delta (deletion, microscopy) PMID:23697806
- SPOM_SPCC4B3.13: SPCC4B3.13delta (deletion, microscopy) PMID:23697806
- cwf21: cwf21delta (deletion, microscopy) PMID:23697806
- tan1: tan1delta (deletion, microscopy) PMID:23697806
- klp2: klp2delta (deletion, microscopy) PMID:23697806
- ist2: ist2delta (deletion, microscopy) PMID:23697806
- twf1: twf1delta (deletion, microscopy) PMID:23697806
- pho2: pho2delta (deletion, microscopy) PMID:23697806
- vps1: vps1delta (deletion, microscopy) PMID:23697806
- SPOM_SPAC694.04C: myg1delta (deletion, microscopy) PMID:23697806
- oss1: oss1delta (deletion, microscopy) PMID:23697806
- sac32: sac32delta (deletion, microscopy) PMID:23697806
- ymc1: ymc1delta (deletion, microscopy) PMID:23697806
- hos2: hos2delta (deletion, microscopy) PMID:23697806; hos2delta (deletion, microscopy) PMID:9781677
- SPOM_SPAC4H3.03C: SPAC4H3.03cdelta (deletion, microscopy) PMID:23697806
- gir2: gir2delta (deletion, microscopy) PMID:23697806
- SPOM_SPAC30C2.08: SPAC30C2.08delta (deletion, microscopy) PMID:23697806
- sym1: sym1delta (deletion, microscopy) PMID:23697806
- sdh1: sdh1delta (deletion, microscopy) PMID:23697806
- SPOM_SPAC922.05C: SPAC922.05cdelta (deletion, microscopy) PMID:23697806
- alb1 (ribosome biogenesis protein Alb1): alb1delta (deletion, microscopy) PMID:23697806
- sec71 (Sec7 domain-containing protein sec71): sec71delta (deletion, microscopy) PMID:23697806
- ips1: ips1delta (deletion, microscopy) PMID:23697806
- tom6: tom6delta (deletion, microscopy) PMID:23697806
- ung1: ung1-L270A (amino_acid_mutation, Overexpression, microscopy) PMID:12810074; ung1delta (deletion, microscopy) PMID:23697806
- dld2: dld2delta (deletion, microscopy) PMID:23697806
- aru1: aru1delta (deletion, microscopy) PMID:23697806
- gtp1 (GTP-binding protein Gtp1): gtp1delta (deletion, microscopy) PMID:23697806
- amf1: amf1delta (deletion, microscopy) PMID:23697806
- csi2 (protein Csi2): csi2delta (deletion, microscopy) PMID:23697806
- atg4: atg4delta (deletion, microscopy) PMID:23697806
- mic60: mic60delta (deletion, microscopy) PMID:23697806
- bch1: bch1delta (deletion, microscopy) PMID:23697806
- erv46: erv46delta (deletion, microscopy) PMID:23697806
- rps001: rps001delta (deletion, microscopy) PMID:23697806
- rps102: rps102delta (deletion, microscopy) PMID:23697806
- rpp103 (ribosomal protein P1): rpp103delta (deletion, microscopy) PMID:23697806
- SPOM_SPBC1A4.04: SPBC1A4.04delta (deletion, microscopy) PMID:23697806
- upf1: upf1delta (deletion, microscopy) PMID:23697806
- ngl1: ngl1delta (deletion, microscopy) PMID:23697806
- csn3: csn3delta (deletion, microscopy) PMID:23697806
- SPOM_SPBC18E5.14C: SPBC18E5.14cdelta (deletion, microscopy) PMID:23697806
- rpl1202: rpl1202delta (deletion, microscopy) PMID:23697806
- mug10: mug10delta (deletion, microscopy) PMID:23697806
- SPOM_SPAC25B8.11: SPAC25B8.11delta (deletion, microscopy) PMID:23697806
- aat1: aat1delta (deletion, microscopy) PMID:23697806; aat1delta (deletion, microscopy) PMID:15797925
- urh1: urh1delta (deletion, microscopy) PMID:23697806
- pac3: pac3delta (deletion, microscopy) PMID:23697806
- pdp2 (PWWP domain containing protein): pdp2delta (deletion, microscopy) PMID:23697806
- rho4: rho4delta (deletion, microscopy) PMID:23697806
- ftp105: hid1delta (deletion, microscopy) PMID:23697806
- der1: der1delta (deletion, microscopy) PMID:23697806
- ppa3: ppa3delta (deletion, microscopy) PMID:23697806
- mrc1: mrc1delta (deletion, microscopy) PMID:23697806
- toe1: toe1delta (deletion, microscopy) PMID:23697806
- atg8: atg8delta (deletion, microscopy) PMID:23697806
- efm4: efm4delta (deletion, microscopy) PMID:23697806
- cox9: cox9delta (deletion, microscopy) PMID:23697806
- rpl6: rpl6delta (deletion, microscopy) PMID:23697806
- nrf1: vtc1delta (deletion, microscopy) PMID:23697806; vtc1delta (deletion, cell growth assay) PMID:10628977
- pgt1: pgt1delta (deletion, microscopy) PMID:23697806
- fra1: fra1delta (deletion, microscopy) PMID:23697806
- pdx3: pdx3delta (deletion, microscopy) PMID:23697806
- ctr1: ctr1delta (deletion, microscopy) PMID:23697806
- SPOM_SPAC32A11.02C: SPAC32A11.02cdelta (deletion, microscopy) PMID:23697806
- rnf10: rnf10delta (deletion, microscopy) PMID:23697806
- rpn1301: rpn1301delta (deletion, microscopy) PMID:23697806
- ria1: ria1delta (deletion, microscopy) PMID:23697806
- dak1: dak1delta (deletion, microscopy) PMID:23697806
- osr2: osr2delta (deletion, microscopy) PMID:23697806
- lys3: lys3delta (deletion, microscopy) PMID:23697806
- mad3 (mitotic spindle checkpoint protein Mad3): mad3delta (deletion, microscopy) PMID:23697806
- abc2: abc2delta (deletion, microscopy) PMID:23697806
- laf2: laf2delta (deletion, microscopy) PMID:23697806
- rad26: rad26delta (deletion, microscopy) PMID:23697806
- pku70: pku70delta (deletion, microscopy) PMID:23697806
- SPOM_SPAC8E11.04C: pah1delta (deletion, microscopy) PMID:23697806
- atp3: atp3delta (deletion, microscopy) PMID:23697806
- gas2: gas2delta (deletion, microscopy) PMID:23697806
- ucp8: ucp8delta (deletion, microscopy) PMID:23697806
- idn1: idn1delta (deletion, microscopy) PMID:23697806
- oaa1: oaa1delta (deletion, microscopy) PMID:23697806

Phenotype: viable vegetative cell with normal cell morphology
A cell phenotype observed in the vegetative growth phase of the life cycle in which a cell has normal volume, dimensions and shape, and is viable.
Identifier: FYPO:0002177
Synonyms: viable vegetative cell with normal cell shape and size; viable vegetative cell with normal morphology
Parent terms: is a normal vegetative cell morphology; is a viable vegetative cell
